Set: Epilepsy
Species: Homo sapiens
Database: Harmonizome dataset DisGeNET Gene-Phenotype Associations
Description: A brain disorder characterized by episodes of abnormally increased neuronal discharge resulting in transient episodes of sensory or motor neurological dysfunction, or psychic dysfunction. These episodes may or may not be associated with loss of consciousness or convulsions.. A disorder characterized by recurrent episodes of paroxysmal brain dysfunction due to a sudden, disorderly, and excessive neuronal discharge. Epilepsy classification systems are generally based upon: (1) clinical features of the seizure episodes (e.g., motor seizure), (2) etiology (e.g., post-traumatic), (3) anatomic site of seizure origin (e.g., frontal lobe seizure), (4) tendency to spread to other structures in the brain, and (5) temporal patterns (e.g., nocturnal epilepsy) (MeSH).|A disorder characterized by recurrent seizures (Experimental Factor Ontology, EFO_0000474)
Link: https://www.disgenet.org/browser/0/1/0/C0016399
Set type: phenotype
Association: gene-phenotype associations curated from genetic association studies
Measurement: genetic association by data aggregation from genome-wide association and other genetic association studies

Genes (8):
GABRA1, SLC12A5, CACNA1H, CACNB4, CILK1, CHRNA7, GABRB3, EFHC1
